Set: chloride ion homeostasis (GO:0055064)
Species: Caenorhabditis elegans
Database: WormEnrichr library GO Biological Process AutoRIF Predicted zscore
Set type: genes predicted for the term from their co-expression with genes already linked to it

Genes (200):
vha-15, act-5, lim-9, fard-1, ifo-1, bcat-1, vha-6, gba-1, kola-2, vha-20, oat-1, asp-5, AC3.5, klf-1, npr-28, pgp-11, T21C9.6, adt-2, smp-2, nkb-3, ctsa-2, nep-17, eat-6, tre-3, cpz-2,
F46H5.7, tep-1, C26D10.6, ncr-1, zmp-4, trak-1, abt-4, nhr-27, gdh-1, mrp-1, vha-12, pcp-3, F07A11.4, fshr-1, idhg-2, glt-4, tyr-1, C18B2.5, saeg-1, lec-5, nep-11, ncx-1, ifa-1, F56F10.1, fbl-1,
rskn-2, camt-1, ogdh-1, cpna-1, nhx-2, hmit-1.3, strt-10, nep-2, C31H5.6, gcy-28, sulp-7, vha-5, ipla-7, Y32F6A.4, T19D12.2, vha-16, far-8, gcp-2.1, Y102A11A.3, F22E12.1, bar-1, dlk-1, pat-12, ifb-2, rege-1,
mlc-1, mans-2, nep-22, pgp-3, kin-1, Y43C5A.2, plc-1, R07E3.1, ZK1321.4, klp-4, Y70G10A.3, prdh-1, ptr-8, pes-7, mct-4, avr-15, vha-11, cept-1, zyx-1, pxn-1, skpo-3, nhx-8, dsc-4, K11D9.3, scav-1,
math-26, R09H10.5, cest-26, hum-8, ptr-21, rhr-1, B0303.11, unc-13, itx-1, del-6, irg-7, tat-2, unk-1, haf-4, haf-9, ifb-1, got-1.2, ncs-2, kola-5, ads-1, lev-11, ctsa-3.1, cah-4, itr-1, pept-1,
csq-1, C05D12.3, F47G3.1, hpo-34, tom-1, nrfl-1, glt-1, mct-3, egl-8, mbl-1, lec-1, K02F3.2, alh-6, pcp-1, F49E2.2, ceh-18, Y47G6A.5, Y16B4A.2, gcy-12, drh-2, gyg-1, srlf-32, kin-2, enpp-1, Y54F10AM.8,
clik-2, F21D12.3, ifc-2, ptr-13, clh-1, cest-32, acy-4, azin-1, kcc-2, exc-15, T08B1.1, mca-3, pept-3, catp-7, acs-5, ampd-1, C23H3.2, mgl-2, asp-2, spin-1, nkb-1, ncx-2, ZK121.2, T19D12.6, mca-2,
ptr-24, spig-11, gta-1, alh-8, pmt-1, scpl-1, sma-10, pde-4, tyr-4, atn-1, snf-3, hrg-11.3, dgk-5, kcc-1, bas-1, lec-3, tax-6, C49A9.9, C04E12.4, hir-1, cah-3, abts-3, aqp-7, ipgm-1, gtl-1
